Organism: Saccharomyces cerevisiae S288C
Source: Gene Ontology annotations
Aspect: biological process
Evidence codes: IMP mutant phenotype

Genes annotated directly (1):
- NUP53 (FG-nucleoporin NUP53): involved in, IMP PMID:12473689

Further genes annotated to more specific terms (4):
MLP1, MLP2, IPL1, MAD1

GO term: response to spindle checkpoint signaling
A process that occurs in response to signals generated as a result of spindle checkpoint signaling.
Identifier: GO:0072417
Synonyms: response to signal involved in spindle checkpoint; spindle checkpoint effector process
Parent terms: is a response to cell cycle checkpoint signaling
Child terms with annotated genes: response to mitotic spindle checkpoint signaling (4); response to spindle assembly checkpoint signaling (4)
